Gene set: mmu-miR-5114
Species: Mus musculus
Database: Enrichr library miRTarBase 2017
Set type: experimentally supported targets of a microRNA
Resource: http://mirtarbase.mbc.nctu.edu.tw/

Genes (35):
Arhgef39, Armc2, Ccdc78, Cd63, Cdc14b, Chrna1, Cmtm6, Cpeb3, Cspg4, Dync1li2, Efr3b, Fam161b, Ggps1, Glrx2, Ikbkg, Madd, Marchf5, Matcap1, Mtf1, Nanog, Nav2, Pacc1, Padi2, Ppp1r16b, Prtg,
Rmnd5a, Rnf150, Sec23ip, Slc25a5, Slc35d2, Slc4a7, Srrm4, Svopl, Xpo7, ZNF3
